microRNA: rno-miR-451-5p
Species: Rattus norvegicus
Database: miRDB v6.0
Method: targets predicted by MirTarget, scored from 50 to 100; a score above 80 is most likely real

Predicted targets, score 80 to 90 (3):
Cep55, Mex3c, Ybx1

Predicted targets, score 90 to 100 (1):
- Osr1 (odd-skipped related transcription factor 1)
